Phenotype: increased vacuolar serine level
Species: Schizosaccharomyces pombe
Database: PomBase single-locus phenotype annotations
Description: A cell phenotype observed in the vegetative growth phase of the life cycle in which the amount of L-serine measured in the vacuole is higher than normal.
Identifier: FYPO:0004775
Synonyms: increased level of serine in vacuole; increased vacuolar L-serine level; increased vacuolar serine level during vegetative growth
Parent terms: is a increased cellular serine level; is a increased level of substance in vacuole

Genes whose perturbation gives this phenotype (1):
- avt3 (vacuolar amino acid transmembrane transporter Avt3): avt3delta (deletion, Substance quantification) PMID:26083598
